Agelena orientalis: curated Gene Ontology annotations
Source: UniProt-GOA
Evidence codes: EXP inferred from experiment

extracellular region (cellular component, GO:0005576)
- Q5Y4V6 (U3-agatoxin-Ao1c): located in, EXP PMID:20385552
- Q5Y4V8 (U3-agatoxin-Ao1a): located in, EXP PMID:20385552
- Q5Y4U8 (U3-agatoxin-Ao1k): located in, EXP PMID:20385552
- Q5Y4V3 (U3-agatoxin-Ao1f): located in, EXP PMID:20385552
- Q5Y4V2 (U3-agatoxin-Ao1g): located in, EXP PMID:20385552
